Organism: Canis lupus familiaris
Source: Gene Ontology annotations
Aspect: biological process
Evidence codes: IBA biological aspect of ancestor; IEA electronic annotation

Genes annotated directly (5):
- HELLS (helicase, lymphoid specific): involved in, IBA; IEA
- MBD3L1 (methyl-CpG binding domain protein 3 like 1): involved in, IBA
- SUZ12 (SUZ12 polycomb repressive complex 2 subunit): involved in, IBA
- MBD1 (methyl-CpG binding domain protein 1): involved in, IBA; IEA
- MBD3 (methyl-CpG binding domain protein 3): involved in, IBA; IEA

Genes annotated directly: involved in, IEA (10):
BEND3, DNMT1, DNMT3A, DNMT3L, EHMT2, HDAC1, MBD2, PPM1D, SETDB1, TRIM28

Further genes annotated to more specific terms (7):
C19orf84 FKBP6 PIWIL2 SPOCD1 TDRD1 TDRD5 TDRD9

GO term: DNA methylation-dependent constitutive heterochromatin formation
Formation of constitutive heterochromatin by a pathway that includes methylation of genomic DNA such as CpG islands.
Identifier: GO:0006346
Synonyms: DNA methylation-dependent heterochromatin assembly; DNA methylation-dependent heterochromatin formation
Parent terms: is a constitutive heterochromatin formation
Child terms with annotated genes: gene silencing by piRNA-directed DNA methylation (9)
